ciliary basal body
Drosophila melanogaster, FlyBase phenotype annotations (phenotypic class, or the anatomical structure affected)

Genes whose perturbation gives this phenotype (8):
- ana1 (anastral spindle 1): ana1<mecB> PMID:19293139; ana1<mecB> PMID:39904373
- ana3 (anastral spindle 3): ana3<SH0558> PMID:19948479
- Bug22 (Basal body up regulated gene 22): Bug22<KO> PMID:24414207
- Cby (Chibby): Cby<1> PMID:22508513
- Cep290 (Centrosomal protein 290kDa): Cep290<1> (spermatogenesis) PMID:33370260
- DZIP1 (DZIP1): DZIP1<ΔC> (spermatogenesis) PMID:33370260; DZIP1<1> (adult stage) PMID:31821146
- Gorab (Golgin, RAB6 interacting): Gorab<1> (adult stage) PMID:29892014
- yuri (yuri gagarin): yuri<F64> PMID:21126519
